Organism: Mus musculus
Source: TFLink, small- and large-scale evidence

Targets (1):
- Ccl5 (C-C motif chemokine ligand 5)

Transcription factor: Klf13 (Kruppel-like transcription factor 13)
